# abnormal head shape

Organism: Rattus norvegicus
Source: Rat Genome Database, Mammalian Phenotype annotations

any anomaly in the characteristic surface outline or contour of a head of an organism

Genes whose perturbation gives this phenotype (1):
- Tmem67 (transmembrane protein 67): PMID:30705305

Further genes annotated to more specific terms (2):
- Cit (citron rho-interacting serine/threonine kinase)
- Slc9a6 (solute carrier family 9 member A6)

Identifier: MP:0011495
Parent terms: is a abnormal craniofacial morphology; is a abnormal head morphology
Child terms with annotated genes: shortened head (1); flat head (1)
